# endosome transport via multivesicular body sorting pathway (GO:0032509)

Organism: Danio rerio
Source: FishEnrichr library GO Biological Process 2018
Set type: genes annotated to a Gene Ontology biological process

Genes (10):
chmp1a chmp1b chmp2a chmp2ba chmp2bb chmp3 leprot tmem50a vcp zgc:92045
